# coarctation of the aorta

Organism: Saccharomyces cerevisiae S288C
Source: Alliance of Genome Resources disease annotations
Evidence codes: IEA electronic annotation

A congenital heart disease that is characterized by the luminal narrowing of the thoracic aortic arch, typically located just beyond the left subclavian artery. This narrowing creates an obstruction that can lead to significant cardiovascular complications, including systemic hypertension, left ventricular hypertrophy, and eventually heart failure.

Associated genes (2):
- MET12 (methylenetetrahydrofolate reductase (NAD(P)H) MET12): implicated via orthology, IEA based on MTHFR (Hsa)
- MET13 (methylenetetrahydrofolate reductase (NAD(P)H) MET13): implicated via orthology, IEA based on MTHFR (Hsa)

Identifier: DOID:0051054
Synonyms: Aorta Coarctation; Aorta Dominant Coarctation; Aortic Coarctation; Aortic Coarctations; Coarctation of Aorta; Coarctation of Aorta Dominant
Parent terms: is a congenital heart disease
